GO term: meiotic chromosome separation
Species: Dictyostelium discoideum
Database: Gene Ontology annotations
Description: The process in which chromosomes are physically detached from each other during meiosis.
Identifier: GO:0051307
Synonyms: chromosome separation during meiosis; meiotic chromosome resolution
Parent terms: is a chromosome separation; is a meiotic cell cycle process; part of meiotic chromosome segregation
Aspect: biological process
Evidence codes: IBA biological aspect of ancestor

Genes annotated directly (1):
- DDB_G0290325 (hypothetical protein): involved in, IBA
